Organism: Homo sapiens
Source: Probes & Drugs

Targets (4):
- LMNA (lamin A/C): biochemical pActivity 7.05
- HSF1 (heat shock transcription factor 1): cellular pActivity 6.39
- HPGD (15-hydroxyprostaglandin dehydrogenase): biochemical pActivity 4.55
- ALDH1A1 (aldehyde dehydrogenase 1 family member A1): biochemical pActivity 4.45

Compound: WAY-652522
